Organism: Homo sapiens
Source: Orphanet rare diseases and associated genes

Associated genes (1):
- GATA4 (GATA binding protein 4): disease-causing germline mutation(s) (loss of function), PMID:17643447

Disease: Partial atrioventricular septal defect with ventricular hypoplasia
Identifier: ORPHA:576232
Parent terms: is a Partial atrioventricular septal defect
